# Cytosolic asparagine transfer rnas (TRNA-C-ASN)

Organism: Drosophila melanogaster
Source: FlyBase gene groups

Cytosolic asparagine-gtt transfer rnas (TRNA-C-ASN-GTT) (10):
tRNA:Asn-GTT-1-1 tRNA:Asn-GTT-1-10 tRNA:Asn-GTT-1-2 tRNA:Asn-GTT-1-3 tRNA:Asn-GTT-1-4 tRNA:Asn-GTT-1-5 tRNA:Asn-GTT-1-6 tRNA:Asn-GTT-1-7 tRNA:Asn-GTT-1-8 tRNA:Asn-GTT-1-9

Identifier: FBgg0000395
Parent terms: subgroup of Cytosolic transfer rnas (TRNA-C)
Child terms with annotated genes: Cytosolic asparagine-gtt transfer rnas (TRNA-C-ASN-GTT) (10)
